Organism: Homo sapiens
Source: Harmonizome dataset GO Biological Process Annotations
Set type: biological process
Association: gene-biological process associations from curated gene annotations
Measurement: association by literature curation

Genes (10):
- APOA1 (apolipoprotein A1)
- APOA2 (apolipoprotein A2)
- METAP1 (methionyl aminopeptidase 1)
- METAP1D (methionyl aminopeptidase type 1D, mitochondrial)
- METAP2 (methionyl aminopeptidase 2)
- NAA20 (N-alpha-acetyltransferase 20, NatB catalytic subunit)
- NAA30 (N-alpha-acetyltransferase 30, NatC catalytic subunit)
- NAA60 (N-alpha-acetyltransferase 60, NatF catalytic subunit)
- NAT16 (N-acetyltransferase 16 (putative))
- PDF (peptide deformylase, mitochondrial)

Set: peptidyl-methionine modification
The modification of peptidyl-methionine. (Gene Ontology, GO_0018206)
Link: http://amigo.geneontology.org/amigo/term/GO:0018206
